# ZNF768 (zinc finger protein 768)

Organism: Homo sapiens
Source: ChEA3 tissue library, brain
Content: genes co-expressed with the factor in samples of this tissue

Co-expressed genes (300):
RP11-15E1.6, TSPY1, CNN2P2, TTTY25P, BTG1P1, RP11-335G20.7, SDHDP6, EEF2, BAG6, MAZ, FSCN1, TRIM28, PTOV1, PRKCSH, PRRC2A, ATXN2L, EIF3G, TTYH3, U2AF2, LRP5, AKT1, FASN, FADS2, LLGL1, TMEM132A,
FBXL19, STRN4, KHSRP, AGRN, BTBD2, GNB2, TMEM259, SCRIB, GANAB, SF3A2, ARHGDIA, TSSK5P, PLXNB2, PHGDH, TRAPPC9, LTBP4, CNTFR, SREBF2, SGTA, GNAI2, HNRNPUL1, SEPTIN9, KDM5C, TRAF7, PRR12,
SCAF1, PSMD3, SEC61A1, PKN1, RAB5C, INTS1, PLXNA1, EIF4G1, DBN1, SBF1, ERF, CNOT12, EEF1D, RAVER1, HNRNPL, EFNA2, CIC, PLPPR3, DDR1, RAB11B, GNB1, HDGF, LDB1, CELF3, ARHGAP33,
DGCR2, GNAS, CADM4, ZNF358, CALR, LASP1, PODXL2, DNAJC11, UBA1, RAI1, FBRS, APC2, SMARCB1, LRRC4B, NFE2L1, PTPRS, POLR2A, FZR1, PITPNM1, ZNF865, RAPGEF1, C11orf68, NLGN2, ZNF512B, MARCKSL1,
SDC3, RAB1B, ZMIZ2, IGLON5, SRRM2, VPS16, H1-10, CNIH2, LMNB2, SF1, BCL9L, B4GALNT4, PPDPF, PPAN-P2RY11, CAMSAP3, TSC2, PALM, SND1, ATN1, P4HB, BSG, DMPK, GOLGA2P7, ABL1, UPF1,
REPIN1, ADRM1, ANAPC2, CACNA1H, CACNG7, DCHS1, NES, AP3D1, KDELR1, NDST1, MLLT1, MMP15, CIZ1, GPSM1, AP2B1, CDK16, PLCG1, TAOK2, RPN1, CDH24, LRCH4, ILF3, ARHGEF18, DCAF15, CACNG4,
IRF2BP1, NACC1, XAB2, OBSL1, YKT6, TUBB3, GIPC1, CTDNEP1, CARM1, MAST2, H1-0, DENND4B, NUCB1, WDR82, IGFBP2, HS6ST1, SLC4A2, DPYSL3, RUSF1, TESK1, SEMA6C, SENP3, TPST2, CCAR2, FAM171A2,
NUMA1, KDM6B, SBK1, ZC3H7B, CELSR3, EIF4A1, ARF1, YBX1, SRC, HCFC1, ZBTB12, SCARF2, SELENON, SLC75A1, AKAP8L, TNRC18, SMARCA4, CAPN1, NDOR1, TUBB2B, MEGF8, CPSF1, GPAA1, USP5, ARFGAP1,
CSNK1E, VCP, PLD3, ZNF316, CLPTM1, SEC16A, MCL1, INTS11, HDLBP, LRFN4, GRIN2D, MTA2, SNRNP70, SH3GL1, LMF2, EIF4H, HDAC10, GPRIN1, RALY, MAGED4B, DPYSL5, RNF40, HGS, PTPN23, RPL8,
DVL1, PPP6R1, MGAT4B, LRP3, CELSR2, PTBP1, INPPL1, CHMP1A, MGRN1, SLC7A5, ACTN4, GPR108, GPR45, CENPB, ADAMTS7, SLC38A10, PUF60, CIRBP, WDR45B, IGFLR1, TNPO2, ZNF664, PASK, CAPNS1, GPC1,
PRR36, FASTKD4, CHPF, PBX2, CTXN1, MAP2K2, PFN1, ISY1-RAB43, SLC34A3, WDR6, PHF2, HNRNPK, AHCY, MARK4, CHERP, CDC42EP4, OLFM2, MIB2, TEKTIP1, LPCAT1, GDI1, CLIP2, DAPK3, PIK3R2, PPP1R12C,
NOTCH3, RAC3, SLC25A29, PCBP4, VARS1, FLNA, RP11-216L13.21, PDIA3, PTMS, GAPDHP22, TMEM184B, NECTIN1, WIZ, GPKOW, GALNT2, FGD3, USF2, OGFR, PACS1, AL034550.1, PCNX3, GGT7, OBSCN, SYNGAP1, LRRC59
